Organism: Canis lupus familiaris
Source: Gene Ontology annotations
Aspect: cellular component
Evidence codes: IBA biological aspect of ancestor; IEA electronic annotation

Genes annotated directly (3):
- MAEL (maelstrom spermatogenic transposon silencer): located in, IEA
- CARHSP1 (calcium regulated heat stable protein 1): located in, IEA
- SNRPG (small nuclear ribonucleoprotein polypeptide G): located in, IEA

Genes annotated directly: is active in, IBA (4):
LOC486307, MOV10L1, PIWIL1, PIWIL4

Genes annotated directly: is active in, IBA | located in, IEA (8):
- TDRD7 (tudor domain containing 7)
- TDRD1 (tudor domain containing 1)
- A0A8I3S472
- PIWIL2 (piwi like RNA-mediated gene silencing 2)
- TDRD6 (tudor domain containing 6)
- LOC111098242 (small nuclear ribonucleoprotein G-like)
- HELZ (helicase with zinc finger)
- TDRKH (tudor and KH domain containing)

Further genes annotated to more specific terms (4):
ANKRD34C, ASZ1, TDRD5, TDRD9

GO term: P granule
A small cytoplasmic, non-membranous RNA/protein complex aggregate in the primordial germ cells of many higher eukaryotes.
Identifier: GO:0043186
Parent terms: is a cytoplasmic ribonucleoprotein granule; part of germ plasm
Child terms with annotated genes: pi-body (6); piP-body (2)
